Disease: Leber congenital amaurosis 7
Species: Mus musculus
Database: Rat Genome Database disease ontology annotations
Description: A Leber congenital amaurosis that has material basis in mutation in the CRX gene on chromosome 19q13.
Identifier: DOID:0110333
Synonyms: LCA7
Parent terms: is a monogenic disease; is a Leber congenital amaurosis
Evidence codes: IAGP association of genotype and phenotype; ISO sequence orthology

Genes annotated directly (1):
- Crx (cone-rod homeobox): IAGP from MouseDO; ISO from OMIM; ISO from ClinVar PMID:10874321; 1 more
